primary ciliary dyskinesia 40
Danio rerio, Alliance of Genome Resources disease annotations

A primary ciliary dyskinesia characterized by a subtle defect in the bend of the distal portion of the cilia, reduced ciliary clearance in-vitro, relatively mild respiratory phenotype and laterality defects in all reported patients that has material basis in homozygous or compound heterozygous mutation in the DNAH9 gene on chromosome 17p12.

Identifier: DOID:0111853
Synonyms: CILD40; DNAH9-RELATED CONDITION; DNAH9-RELATED DISORDERS; primary ciliary dyskinesia 40 with or without situs inversus
Parent terms: is a autosomal recessive disease; is a primary ciliary dyskinesia
Evidence codes: IEA electronic annotation

Associated genes (1):
- dnah9 (dynein, axonemal, heavy chain 9): implicated via orthology, IEA based on DNAH9 (Hsa)
